Transition zone components (TZ)
Drosophila melanogaster, FlyBase gene groups

Identifier: FBgg0000607
Child terms with annotated genes: Unclassified transition zone components (TZ-U) (3); Mks complex (MKS) (5); Cep290 complex (CEP290C) (2)

Unclassified transition zone components (TZ-U) (3):
dila, Cby, unc

Mks complex (MKS) (5):
B9d1, B9d2, Cc2d2a, Mks1, tctn

Cep290 complex (CEP290C) (2):
CG4975, Cep290
